tetrahydrofolate metabolic process
Bos taurus, Gene Ontology annotations

The chemical reactions and pathways involving tetrahydrofolate, 5,6,7,8-tetrahydrofolic acid, a folate derivative bearing additional hydrogens on the pterin group.

Identifier: GO:0046653
Synonyms: tetrahydrofolate metabolism
Parent terms: is a folic acid-containing compound metabolic process
Child terms with annotated genes: 10-formyltetrahydrofolate metabolic process (3); tetrahydrofolate biosynthetic process (9)
Aspect: biological process
Evidence codes: IBA biological aspect of ancestor; IEA electronic annotation; ISS sequence or structural similarity

Genes annotated directly (6):
- DHFR (dihydrofolate reductase): involved in, IEA; ISS
- MTHFD1L (methylenetetrahydrofolate dehydrogenase (NADP+ dependent) 1 like): involved in, IEA
- MTHFD2 (methylenetetrahydrofolate dehydrogenase (NADP+ dependent) 2, methenyltetrahydrofolate cyclohydrolase): involved in, IEA
- MTR (5-methyltetrahydrofolate-homocysteine methyltransferase): involved in, IBA
- SHMT1 (serine hydroxymethyltransferase 1): involved in, IBA; ISS
- SHMT2 (serine hydroxymethyltransferase 2): involved in, IEA; ISS; IBA

Further genes annotated to more specific terms (6):
GCH1, MTHFD2L, ALDH1L2, SLC46A1, ALDH1L1, MTHFR
